aorta development
Macaca mulatta, Gene Ontology annotations

The progression of the aorta over time, from its initial formation to the mature structure. An aorta is an artery that carries blood from the heart to other parts of the body.

Identifier: GO:0035904
Parent terms: is a artery development
Child terms with annotated genes: ascending aorta development (4); descending aorta development (1); dorsal aorta development (8); aorta morphogenesis (18)
Aspect: biological process
Evidence codes: IBA biological aspect of ancestor; IEA electronic annotation

Genes annotated directly (1):
- ELN (elastin): involved in, IBA

Genes annotated directly: involved in, IEA (5):
- APLNR (apelin receptor)
- EDNRA (endothelin receptor type A)
- EFEMP2 (EGF containing fibulin extracellular matrix protein 2)
- EGR2 (early growth response 2)
- PKD2 (polycystin 2, transient receptor potential cation channel)

Further genes annotated to more specific terms (20):
- PROX1 (prospero homeobox 1)
- HEY2 (hes related family bHLH transcription factor with YRPW motif 2)
- TFAP2B (transcription factor AP-2 beta)
- BMPR1A (bone morphogenetic protein receptor type 1A)
- NKX3-1 (NK3 homeobox 1)
- FOXH1 (forkhead box H1)
- TGFB2 (transforming growth factor beta 2)
- JAG1 (jagged canonical Notch ligand 1)
- CHRD (chordin)
- NGFR (nerve growth factor receptor)
- HES1 (hes family bHLH transcription factor 1)
- PDGFRB (platelet derived growth factor receptor beta)
- ACVRL1 (activin A receptor like type 1)
- TGFBR2 (transforming growth factor beta receptor 2)
- RBPJ (recombination signal binding protein for immunoglobulin kappa J region)
- SOX4 (SRY-box transcription factor 4)
- DLL4 (delta like canonical Notch ligand 4)
- MYLK (myosin light chain kinase)
- TBX2 (T-box transcription factor 2)
- ENG (endoglin)
